negative regulation of blood vessel endothelial cell migration
Homo sapiens, Harmonizome dataset GO Biological Process Annotations

Any process that stops, prevents, or reduces the frequency, rate or extent of the migration of the endothelial cells of blood vessels. (Gene Ontology, GO_0043537)

Link: http://amigo.geneontology.org/amigo/term/GO:0043537
Set type: biological process
Association: gene-biological process associations from curated gene annotations
Measurement: association by literature curation

Genes (22):
ACVRL1 AGTR2 ANGPT2 ANGPT4 APOE CSNK2B DLL4 FGF2 GDF2 HDAC5 HMGB1 HRG ITGB1BP1 KLF4 MAP2K5 MMRN2 NOTCH1 PDCD10 RGCC TGFB1 THBS1 VASH1
